Organism: Gallus gallus
Source: Gene Ontology annotations
Aspect: cellular component
Evidence codes: IEA electronic annotation; ISS sequence or structural similarity

Genes annotated directly (1):
- TRMT11: part of, IEA; ISS

GO term: tRNA (m2G10) methyltransferase complex
A protein complex required for the methylation of the guanosine nucleotide at position 10 (m2G10) in tRNA. In S. cerevisiae, this complex consists of at least two subunits, Trm11p and Trm112p.
Identifier: GO:0043528
Parent terms: is a tRNA methyltransferase complex
